chr17 28861369 28861730
Homo sapiens, miEAA, miRBase Cluster precursor

microRNAs (4):
- hsa-mir-144
- hsa-mir-451a
- hsa-mir-451b
- hsa-mir-4732
